Organism: Homo sapiens
Source: Enrichr library Rare Diseases GeneRIF Gene Lists
Set type: genes associated with a disease
Resource: https://www.ncbi.nlm.nih.gov/gene/about-generif

Genes (73):
ADA, ANGPT1, ANGPT2, ANXA2, AP3B1, ARF6, ATF5, B2M, B3GAT1, CCL2, CCL4, CCR2, CD163, CD244, CD27, CD47, CD5, CTLA4, CX3CL1, CXCL10, CXCL8, CXCL9, EZH2, FAS, GATA2,
GDF15, GNLY, GZMA, GZMB, HAX1, HLA-DQA1, HLA-DQB1, HMOX1, IFNG, IFNGR2, IL10, IL16, IL18, IL18BP, IL1A, IL1B, IL2RA, IL2RB, IL2RG, IL6, IRF5, ITK, KIR2DS5, LAMP1, LYST,
MIR133A1, MIR133A2, MIR133B, MLPH, NAMPT, PCDH18, PRF1, RAB27A, RIGI, RYR1, S100A10, SH2D1A, SLC40A1, SRGN, STX11, STX1A, STXBP1, STXBP2, TGFB1, TNF, TNFSF12, UNC13D, XIAP

Set: Hemophagocytic lymphohistiocytosis
